6,7-dimethyl-8-ribityllumazine synthase activity
Schizosaccharomyces pombe, Gene Ontology annotations

Catalysis of the reaction: 3,4-dihydroxy-2-butanone-4-phosphate + 5-amino-6-ribitylamino-2,4(1H,3H)-pyrimidinedione = 6,7-dimethyl-8-ribityllumazine + phosphate.

Identifier: GO:0000906
Parent terms: is a transferase activity, transferring alkyl or aryl (other than methyl) groups
Aspect: molecular function
Evidence codes: IBA biological aspect of ancestor; IDA direct assay; IEA electronic annotation

Genes annotated directly (1):
- rib4 (6,7-dimethyl-8-ribityllumazine synthase): enables, IDA PMID:11856310; IEA; IBA
